Organism: Homo sapiens
Source: ChEA3 tissue library, adipose
Content: genes co-expressed with the factor in samples of this tissue

Co-expressed genes (300):
ARGLU1, ZMAT1, SLC25A27, LUC7L3, PNISR, SRSF11, TIA1, DMTF1, AHSA2P, STX16, CLK1, NEK3, ANKRD10, WSB1, PCMTD2, ZNF224, AMY2B, GATAD1, GOLGA8A, N4BP2L1, GOLGA8N, DDX17, RBM5, ZRANB2, RRN3P1,
RNF146, RSRP1, ANKRD29, GOLGA8J, GOLGA8B, EZH1, SUN1, CREBZF, THOC1, SRSF5, ZNF700, LUC7L2, FNBP4, NR2C1, USPL1, CRYGS, ATG14, PRPF3, GPRASP1, RIMKLB, RBM26, DPY19L2, POLI, ANAPC4, ZNF266,
RBM6, RP11-488L18.4, SF3B1, FYRD1, ZNF204P, TTC14, DDX42, PLEKHH2, RNPC3, OGA, CARD8, NKTR, HNRNPH1, TRIM52, ZNF251, ZDHHC17, ZNF33A, PHF10, RP11-693N9.2, POGZ, KLHL3, FBXO3, RP13-104F24.1, CCNT2, KHDC4,
SPARCL1, SENP7, TMEM273, NLRP1, ZNF84, PRPF38B, ERCC5, CD46, ZNF182, CCDC191, KLF8, PPP4R1L, ZNF449, CCDC14, DPY19L2P1, AGO4, IKBKB, CCDC39, RSRC2, PAXBP1, ADGRF5, RCOR3, GIMAP5, CCDC82, TARBP1,
ZNF10, LPAR6, MFSD8, GOLGA6L5P, PPWD1, TMEM50B, C6orf141, ADGRL4, SELENOP, OGT, ZNF662, PNN, NHLRC3, CWC25, TRMT13, YTHDC1, TXNIP, ZBTB14, ZNF540, MSANTD2, PHF11, GIMAP2, GIMAP8, CEP57, CDK5RAP3,
MT-ND1, CRBN, MYCT1, HP1BP3, CDRT4, KLHL14, SH3BGRL2, AC069282.6, CALCOCO2, HLA-E, ABCA5, GIMAP6, HMGB1, MYSM1, GIMAP7, EFCAB14, CFAP44, ZMYM6, MSS51, BTNL9, GNRH1, RBM17, PECAM1, NR1D2, USP4,
PAN2, UACA, PHC1, PCMTD1, PLSCR4, CNTNAP3B, ABLIM1, IMPG1, SEC31B, RP11-517P14.7, SAP30L, ENPP4, EIF4E3, DSG2, EPB41L2, FBXL3, GOLGA6L4, PRP4K, NOSTRIN, CCL14, INTS3, CENATAC, VIP, GSAP, MTUS1,
TTLL3, ABCA11P, PARM1, ZNF211, ADAT2, ZNF514, DYNC1LI2, LIMA1, HNRNPH3, MT-CYB, REV1, RBM39, FAM107B, HNRNPDL, LY6G5B, AFDN, PABIR2, IFNGR1, DGKE, IRAG2, ZNF326, SATB1, CREBL2, DCAF8, SFPQ,
DENND11, TBC1D15, TRAF1, MT-ND4, BTN3A1, NOVA1, FAM156A, RP11-278C7.1, TRA2A, FRA10AC1, STAT5B, CYYR1, DSC2, IKZF5, ACCS, ERMARD, PALMD, RGL4, CEP95, RBL2, LRRC70, LDB2, RGPD6, NPHP3, ECM2,
TMEM168, TUBE1, ERG, GMFG, RBM25, PEX1, FLI1, TENM1, MT-CO1, FGL2, FOXJ3, ALG13, AQP7, STX7, KLHDC1, GABPA, ST6GAL1, CD300LG, CCDC146, TNFSF10, MTURN, DDHD2, MASP2, CAT, TTC32,
PDCL3P4, FAM13C, SNX1, GOLGA6L9, ZNF25, TAL1, ECHDC2, UPF3A, CTD-2224J9.8, EMCN, HSD17B11, SS18L1, CSDE1, U2SURP, TM4SF18, INTS6L, IQCB1, TENT2, ZMYND11, GABRE, OSBPL9, NASP, VAMP4, GPR160, LRRCC1,
HNMT, CCDC68, ORMDL1, PDE6C, CLIC2, GPCPD1, RP11-311P8.2, CALM1, LRCH1, CLDND1, CDC16, IL16, PJVK, CASP10, LRRC39, N4BP2L2, FCHO2, APOL3, TRIM60P18, CBX7, CLEC2D, MYO5C, MSL3, KAT2B, NR2C2

Transcription factor: ZNF83 (zinc finger protein 83)
